# female genitalia development

Organism: Bos taurus
Source: Gene Ontology annotations
Aspect: biological process
Evidence codes: IEA electronic annotation

The process whose specific outcome is the progression of the female genitalia over time, from formation to the mature structure.

Genes annotated directly (1):
- STRA6 (signaling receptor and transporter of retinol STRA6): involved in, IEA

Further genes annotated to more specific terms (1):
LRP2

Identifier: GO:0030540
Synonyms: female genital development
Parent terms: is a genitalia development; part of female sex differentiation
Child terms with annotated genes: vagina development (1)
